Organism: Homo sapiens
Source: Rat Genome Database disease ontology annotations
Evidence codes: EXP inferred from experiment; IAGP association of genotype and phenotype; ISO sequence orthology; ISS sequence or structural similarity

Genes annotated directly (16):
- SYNE2 (spectrin repeat containing nuclear envelope protein 2): EXP from CTD
- GTPBP1 (GTP binding protein 1): IAGP from ClinVar PMID:28492532
- SUN2 (Sad1 and UNC84 domain containing 2): IAGP from ClinVar PMID:16199547; IAGP from ClinVar PMID:17576681; IAGP from ClinVar PMID:25210889; 2 more
- IDH3G (isocitrate dehydrogenase (NAD(+)) 3 non-catalytic subunit gamma): IAGP from ClinVar PMID:10480214
- GDI1 (GDP dissociation inhibitor 1): IAGP from ClinVar PMID:10480214
- LMNA (lamin A/C): EXP from CTD PMID:10814726; IAGP from ClinVar; IAGP from ClinVar PMID:10080180; 32 more
- AVPR2 (arginine vasopressin receptor 2): IAGP from ClinVar PMID:10480214
- HCFC1 (host cell factor C1): IAGP from ClinVar PMID:28492532
- FHL1 (four and a half LIM domains 1): IAGP from ClinVar PMID:25741868
- TMEM43 (transmembrane protein 43): EXP from CTD; IAGP from ClinVar PMID:25741868
- ZMPSTE24 (zinc metallopeptidase STE24): ISS from MouseDO
- LOC126859921: IAGP from ClinVar PMID:28492532
- SYNE1 (spectrin repeat containing nuclear envelope protein 1): EXP from CTD; IAGP from ClinVar; IAGP from ClinVar PMID:25741868; 2 more
- EMD (emerin): EXP from CTD; IAGP from ClinVar; IAGP from ClinVar PMID:10323252; 20 more
- SUN1 (Sad1 and UNC84 domain containing 1): IAGP from ClinVar PMID:16199547; IAGP from ClinVar PMID:17576681; IAGP from ClinVar PMID:25741868; 2 more | severity, ISO PMID:22541428
- LZTR1 (leucine zipper like post translational regulator 1): IAGP from ClinVar PMID:24362817

Further genes annotated to more specific terms (7):
LOC126861897, LOC126861898, MHRT, MIR208B, MYH6, MYH7, TCOF1

Disease: Emery-Dreifuss muscular dystrophy
A muscular dystrophy that chiefly affects muscles used for movement (skeletal) and heart (cardiac) muscle.
Identifier: DOID:11726
Synonyms: benign scapuloperoneal muscular dystrophy with cardiomyopathy; benign scapuloperoneal muscular dystrophy with early contractures; EDMD; Emery Dreifuss syndrome; Emery-Dreifuss type muscular dystrophy; humeroperoneal neuromuscular disease
Parent terms: is a muscular dystrophy
Child terms with annotated genes: scapuloperoneal myopathy (7); X-linked Emery-Dreifuss muscular dystrophy 1 (3); autosomal dominant Emery-Dreifuss muscular dystrophy 4 (2); autosomal dominant Emery-Dreifuss muscular dystrophy 5 (1); X-linked Emery-Dreifuss muscular dystrophy 6 (2); autosomal dominant Emery-Dreifuss muscular dystrophy 7 (1); Autosomal Emery-Dreifuss Muscular Dystrophy (3)
